# NAD(P)HX epimerase activity

Organism: Arabidopsis thaliana
Source: Gene Ontology annotations
Aspect: molecular function
Evidence codes: IDA direct assay; IEA electronic annotation

Catalysis of the reactions: (6R)-NADHX = (6S)-NADHX and (6R)-NADPHX = (6S)-NADPHX.

Genes annotated directly (1):
- PPOX: enables, IDA PMID:24599492; IEA

Identifier: GO:0052856
Parent terms: is a racemase and epimerase activity
